oligosaccharide metabolic process
Rattus norvegicus, Gene Ontology annotations

The chemical reactions and pathways involving oligosaccharides, molecules with between two and (about) 20 monosaccharide residues connected by glycosidic linkages.

Identifier: GO:0009311
Synonyms: oligosaccharide metabolism
Parent terms: is a carbohydrate metabolic process
Child terms with annotated genes: disaccharide metabolic process (6); oligosaccharide biosynthetic process (16); oligosaccharide catabolic process (14); cyclodextrin metabolic process (1)
Aspect: biological process
Evidence codes: IBA biological aspect of ancestor; IEA electronic annotation; ISO sequence orthology; ISS sequence or structural similarity

Genes annotated directly (8):
- St8sia3 (ST8 alpha-N-acetyl-neuraminide alpha-2,8-sialyltransferase 3): involved in, IBA; IEA; ISO
- St8sia2 (ST8 alpha-N-acetyl-neuraminide alpha-2,8-sialyltransferase 2): involved in, IBA; IEA; ISO
- St8sia6 (ST8 alpha-N-acetyl-neuraminide alpha-2,8-sialyltransferase 6): involved in, ISO
- Fut4 (fucosyltransferase 4): involved in, ISS; ISO
- St6gal2 (ST6 beta-galactoside alpha-2,6-sialyltransferase 2): involved in, ISS; ISO
- Mogs (mannosyl-oligosaccharide glucosidase): involved in, IEA
- St8sia4 (ST8 alpha-N-acetyl-neuraminide alpha-2,8-sialyltransferase 4): involved in, IBA; ISO
- Gla (galactosidase, alpha): involved in, ISO

Genes annotated directly: involved in, IBA (5):
St6galnac5, St8sia5, St8sia1, Naga, St6galnac3

Further genes annotated to more specific terms (30):
- Abo (ABO, alpha 1-3-N-acetylgalactosaminyltransferase and alpha 1-3-galactosyltransferase)
- B3galnt1 (beta-1,3-N-acetylgalactosaminyltransferase 1 (globoside blood group))
- B3galt1 (Beta-1,3-galactosyltransferase 1)
- B3galt2 (Beta-1,3-galactosyltransferase 2)
- B4galt1 (beta-1,4-galactosyltransferase 1)
- Ctbs (chitobiase)
- Fut1 (fucosyltransferase 1)
- Fut2 (fucosyltransferase 2)
- Fut9 (fucosyltransferase 9)
- Gba3 (glucosylceramidase beta 3)
- Gm2a (ganglioside GM2 activator)
- Hexb (hexosaminidase subunit beta)
- Lalba (lactalbumin, alpha)
- Lct (lactase)
- Man2b2 (mannosidase, alpha, class 2B, member 2)
- Man2c1 (mannosidase, alpha, class 2C, member 1)
- Mgam (maltase-glucoamylase)
- Mgat2 (alpha-1,6-mannosyl-glycoprotein 2-beta-N-acetylglucosaminyltransferase)
- Mpdu1 (mannose-P-dolichol utilization defect 1)
- Neu1 (neuraminidase 1)
- Neu2 (neuraminidase 2)
- Neu3 (neuraminidase 3)
- Neu4 (neuraminidase 4)
- Npc1 (NPC intracellular cholesterol transporter 1)
- Si (sucrase-isomaltase)
- St3gal2 (ST3 beta-galactoside alpha-2,3-sialyltransferase 2)
- St3gal4 (ST3 beta-galactoside alpha-2,3-sialyltransferase 4)
- St6galnac1 (ST6 N-acetylgalactosaminide alpha-2,6-sialyltransferase 1)
- St6galnac6 (ST6 N-acetylgalactosaminide alpha-2,6-sialyltransferase 6)
- Treh (trehalase)
